# Solute carrier family 29 (SLC29)

Organism: Homo sapiens
Source: HGNC gene groups

References: PMID:23506887.

Members (5):
- SLC29A1 (solute carrier family 29 member 1 (Augustine blood group))
- SLC29A2 (solute carrier family 29 member 2)
- SLC29A4 (solute carrier family 29 member 4)
- SLC29A3 (solute carrier family 29 member 3)
- CLN3 (CLN3 lysosomal/endosomal transmembrane protein, battenin)

Identifier: HGNC group 2180
Parent terms: subgroup of Solute carrier families (SLC)
